Relations of Homo sapiens EFNB3 in MSigDB transcription factor motif sets, through Pathway Commons

EFNB3 has its expression controlled by EGR1; EGR2; EGR3; ETS2; GTF3A; HNF4A; HOXA4; HSF1; HSF2; KAT2B; LEF1; MAF; MAZ; MIF; NR2F2; PAX4; PITX2; PPARA; PRRX2; RFX1; SF1; SP1; SP3; SPI1; TEAD1.
EFNB3 has its expression controlled by TFAP2C; VDR.